Organism: Homo sapiens
Source: GenCC gene-disease validity submissions

Genes (6):
- BCL9L (BCL9 like): moderate (autosomal recessive, PanelApp Australia) PMID:8757136 PMID:23035047
- CFAP52 (cilia and flagella associated protein 52): limited (autosomal recessive, Ambry Genetics)
- CIROP (ciliated left-right organizer metallopeptidase): strong (autosomal recessive, PanelApp Australia) PMID:34903892
- CIROZ (ciliated left-right organizer protein containing ZP-N domains): limited (autosomal recessive, Ambry Genetics)
- DAW1 (dynein assembly factor with WD repeats 1): moderate (autosomal recessive, ClinGen) PMID:18852297 PMID:20568242
- LEFTY2 (left-right determination factor 2): limited (autosomal dominant, G2P) PMID:10053005

Disease: visceral heterotaxy
Identifier: MONDO:0018677
